Organism: Mus musculus
Source: miEAA, GO Annotations indirect mature

microRNAs (70):
- mmu-let-7b-5p
- mmu-miR-1187
- mmu-miR-1195
- mmu-miR-1198-5p
- mmu-miR-1199-5p
- mmu-miR-124-3p
- mmu-miR-136-5p
- mmu-miR-139-5p
- mmu-miR-142a-3p
- mmu-miR-149-5p
- mmu-miR-15a-5p
- mmu-miR-17-5p
- mmu-miR-181a-5p
- mmu-miR-190a-5p
- mmu-miR-1946a
- mmu-miR-1946b
- mmu-miR-19b-3p
- mmu-miR-24-3p
- mmu-miR-26a-5p
- mmu-miR-297a-5p
- mmu-miR-297b-5p
- mmu-miR-297c-5p
- mmu-miR-301b-3p
- mmu-miR-3078-5p
- mmu-miR-3082-5p
- mmu-miR-3089-5p
- mmu-miR-3092-3p
- mmu-miR-30e-5p
- mmu-miR-3104-3p
- mmu-miR-340-5p
- mmu-miR-342-3p
- mmu-miR-343
- mmu-miR-344g-5p
- mmu-miR-3473c
- mmu-miR-34a-5p
- mmu-miR-34b-5p
- mmu-miR-34c-5p
- mmu-miR-362-5p
- mmu-miR-377-3p
- mmu-miR-380-3p
- mmu-miR-449a-5p
- mmu-miR-449b
- mmu-miR-449c-5p
- mmu-miR-452-3p
- mmu-miR-466a-5p
- mmu-miR-466d-5p
- mmu-miR-466e-5p
- mmu-miR-466h-3p
- mmu-miR-466i-5p
- mmu-miR-466k
- mmu-miR-466l-5p
- mmu-miR-466p-5p
- mmu-miR-511-3p
- mmu-miR-5123
- mmu-miR-5135
- mmu-miR-541-5p
- mmu-miR-546
- mmu-miR-665-3p
- mmu-miR-675-3p
- mmu-miR-692
- mmu-miR-709
- mmu-miR-742-3p
- mmu-miR-743a-3p
- mmu-miR-743b-3p
- mmu-miR-759
- mmu-miR-764-5p
- mmu-miR-7b-5p
- mmu-miR-804
- mmu-miR-876-5p
- mmu-miR-9-5p

microRNA set: semaphorin receptor binding (GO:0030215)
